# breast neoplasms; mammary neoplasms; ovarian neoplasm; ovarian neoplasms

Organism: Homo sapiens
Source: Harmonizome dataset GAD Gene-Disease Associations
Set type: disease
Association: gene-disease associations curated from genetic association studies
Measurement: genetic association by data aggregation from genome-wide association and other genetic association studies

disease cluster belonging to disease group cancer (Genetic Association Database)

Genes (7):
AKT1, BRCA1, BRCA2, CHEK2, PERP, TP53, ZNF350
